Pyrimidine Metabolism
Rattus norvegicus, PANTHER Pathway, Enrichment Map gene sets

Identifier: P02771
Note: members projected from human orthologs

Genes (10):
Cda Dpys Upb1 Dpysl5 Aldh6a1 Dpyd Abat Dpysl2 Dpysl3 Nt5e
